response to D-galactosamine
Mus musculus, Gene Ontology annotations

Any process that results in a change in state or activity of a cell or an organism (in terms of movement, secretion, enzyme production, gene expression, etc.) as a result of a D-galactosamine stimulus.

Identifier: GO:1904421
Parent terms: is a response to oxygen-containing compound
Aspect: biological process
Evidence codes: IEA electronic annotation

Genes annotated directly (1):
- mt-Cytb (cytochrome b, mitochondrial): involved in, IEA
